Set: taf3
Species: Homo sapiens
Database: Harmonizome dataset GeneRIF Biological Term Annotations
Description: TAF3 RNA polymerase II, TATA box binding protein (TBP)-associated factor, 140kDa. The highly conserved RNA polymerase II transcription factor TFIID (see TAF1; MIM 313650) comprises the TATA box-binding protein (TBP; MIM 600075) and a set of TBP-associated factors (TAFs), including TAF3. TAFs contribute to promoter recognition and selectivity and act as antiapoptotic factors (Gangloff et al., 2001 [PubMed 11438666]).[supplied by OMIM, May 2009] (NCBI Entrez Gene Database, 83860)
Set type: biological term
Association: gene-biological term associations from literature-supported statements describing functions of genes
Measurement: association by literature curation

Genes (3):
- SPTA1 (spectrin alpha, erythrocytic 1)
- TAF3 (TATA-box binding protein associated factor 3)
- TP53 (tumor protein p53)
